# dorsal aorta morphogenesis

Organism: Homo sapiens
Source: Harmonizome dataset GO Biological Process Annotations 2023
Set type: biological process
Association: gene-biological process associations from curated gene annotations
Measurement: association by literature curation

The process in which the anatomical structures of the dorsal aorta are generated and organized. The dorsal aorta is a blood vessel in a single-pass circulatory system that carries oxygenated blood from the gills to the rest of the body. In a single-pass circulatory system blood passes once through the heart to supply the body once. (Gene Ontology, GO_0035912)

Genes (7):
ACVRL1, BMPR1A, DLL4, ENG, HEY1, HEY2, RBPJ

Link: http://amigo.geneontology.org/amigo/term/GO_0035912
